GO term: axonal spine
Species: Gallus gallus
Database: Gene Ontology annotations
Description: A spine that originates from the axon, usually from the initial segment.
Identifier: GO:0044308
Synonyms: axon spine
Parent terms: is a neuron spine; part of axon
Aspect: cellular component
Evidence codes: IEA electronic annotation

Genes annotated directly (2):
- SLC9A6 (solute carrier family 9 member A6): located in, IEA
- EEA1 (early endosome antigen 1): located in, IEA
